Organism: Mus musculus
Source: UniBind robust binding sites (part 5 of 5)
Method: ChIP-seq peaks with a well-placed motif match, within 1000 bases of a transcription start site; from most of the collection's experiments

Genes with a site, most supported first, continued:
ENSMUSG00000084144, Elp1, Abitram, Ctnnal1, Pakap, Lpar1, Gng10, Inip, Snx30, Prpf4, Cdc26, Wdr31, Pole3, 4933430I17Rik, Kif12, Tnc, Cdk5rap2, Gm11228, Gm11250, Frmd3, ENSMUSG00000110373, Nfib, Zdhhc21, Frem1, Ttc39b,
Gm26968, Rraga, Haus6, Rps6, Mllt3, Gm12631, Focad, Gm13282, Gm12602, Tusc1, Plaa, Mysm1, ENSMUSG00000086251, Nfia, Tm2d1, ENSMUSG00000088548, Patj, Usp1, Cachd1, Raver2, Jak1, E130102H24Rik, Dnajc6, Leprot, Pde4b,
Gm12710, Dnai4, Fyb2, Prkaa2, Gm12731, Ttc22, Ssbp3, Cyb5rl, Mrpl37, Gm12802, Tmem59, Tceanc2, Lrp8, Lrp8os3, Magoh, Cpt2, Zyg11b, Rab3b, Nrdc, Foxd2, Foxd2os, Tal1, Pdzk1ip1, Mknk1, Gm29434,
Gm12951, ENSMUSG00000028698, ENSMUSG00000082592, Ipp, Ccdc17, C530005A16Rik, Nasp, Tesk2, Hpdl, Zswim5, Eif2b3, ENSMUSG00000095676, Rnf220, Eri3, Gm17114, Atp6v0b, Gm12868, P3h1, AU022252, Ppih, Ppcs, Zmynd12, Edn2, Gm45579, Zfp69,
Rlf, Gm12890, Cap1, Mfsd2a, ENSMUSG00000086443, Ppie, Hpcal4, ENSMUSG00000087307, Rragc, Gm12905, 1700021L23Rik, Fhl3, Sf3a3, Cdca8, Airim, Zc3h12a, Lsm10, Stk40, Map7d1, Ago1, Ago4, Clspn, Psmb2, AU040320, Ncdn,
Tmem35b, Zscan20, Ak2, Yars1, S100pbp, Rbbp4, Zbtb8os, Zbtb8a, Bsdc1, Hdac1, Iqcc, Ccdc28b, Txlna, Kpna6, Tmem39b, Khdrbs1, Ptp4a2, Pef1, Serinc2, Fabp3, ENSMUSG00000073752, Ythdf2, ENSMUSG00000080597, ENSMUSG00000083757, Taf12,
Trnau1ap, Rcc1, Snora73a, Snhg3, Gm12981, Atp5if1, Gm12999, Dnajc8, Xkr8, Smpdl3b, Fgr, Ahdc1, Map3k6, ENSMUSG00000083241, Tent5b, Trnp1, Kdf1, Gpn2, Gm29942, Gm22523, Rps6ka1, Dhdds, Sh3bgrl3, Cnksr1, Zfp593,
Extl1, 1700021N21Rik, Stmn1, ENSMUSG00000092812, Aunip, Mtfr1l, Mir6403, Ldlrap1, Maco1, Rsrp1, Srrm1, Gm15979, Nipal3, Grhl3, Ifnlr1, Il22ra1, Fuca1, Pithd1, Id3, E2f2, Tcea3, Zfp46, Hnrnpr, Kdm1a, Zbtb40,
ENSMUSG00000101493, Gm13010, Hspg2, Eif4g3, Ddost, Pla2g5, Micos10, Gm16287, Capzb, ENSMUSG00000092909, Gm52956, Ubr4, Iffo2, ENSMUSG00000094359, Gm13027, Rcc2, Szrd1, Fbxo42, ENSMUSG00000103366, Arhgef19, ENSMUSG00000085395, Epha2, Spen, Tmem82, Slc25a34,
Ddi2, Cela2a, Ctrcos, 4930455G09Rik, Pramel12, Gm38074, Miip, Fv1, Plod1, Mthfr, Clcn6, Fbxo44, Fbxo2, Gm23318, Srm, Tardbp, Casz1, Pex14, Dffa, Pgd, Kif1b, Ube4b, Lzic, Nmnat1, Clstn1,
Tmem201, ENSMUSG00000082140, Eno1, Gm13091, Park7, Camta1, Thap3, Klhl21, Gm9768, Espn, Acot7, Icmt, Rpl22, A430005L14Rik, Dffb, Cep104, Lrrc47, Smim1, Wrap73, ENSMUSG00000097871, Hes5, Gm20421, Plch2, Rer1, Morn1,
Ski, Faap20, Nadk, Mib2, Fndc10, Tmem240, 1500002C15Rik, Atad3a, Atad3aos, Vwa1, Aurkaip1, Dvl1, Ints11, Cptp, Acap3, Pusl1, Ube2j2, Sdf4, B3galt6, Mir429, 9430015G10Rik, Agrn, Plekhn1, Cdk6, Krit1,
Ankib1, Cyp51, Fzd1, Cldn12, Gtpbp10, Dbf4, Slc25a40, Rundc3b, Crot, ENSMUSG00000099209, Gm37153, Gnai1, Rsbn1l, A630072M18Rik, Ptpn12, Fgl2, Fam185a, Ccdc146, Armc10, Fbxl13, Slc26a5, Orc5, 6030443J06Rik, Kmt2e, 5031425E22Rik,
Srpk2, Pus7, Rint1, Hycc1, Klhl7, Nup42, Abcb8, Atg9b, Cdk5, Slc4a2, Asb10, Chpf2, Nub1, Crygn, Rheb, Gm22656, Xrcc2, Rbm33, Nom1, ENSMUSG00000093875, Ube3c, Il6, Selenoi, Cimip2c, Slc35f6,
Mir5625, Cenpa, Cgref1, Preb, Slc5a6, Atraid, Nrbp1, Gm9970, Krtcap3, Ift172, Gpn1, ENSMUSG00000107142, Rbks, Babam2, Gm10463, Ppp1cb, Gm43312, Ywhah, Maea, Uvssa, Gm43851, Slbp, ENSMUSG00000106834, Gm42851, Poln,
Haus3, Add1, Mir7036b, Slc75a1, Rgs12, 4930478P22Rik, Trmt44, Afap1, Grpel1, 2210406O10Rik, Tada2b, Cfap184, D5Ertd579e, Bloc1s4, Gm43701, Jakmip1, Gm1043, ENSMUSG00000107307, Evc2, Stx18, Wdr1, Bod1l, Fbxl5, Gm43182, Gm42983,
Qdpr, Ncapg, 1600023N17Rik, ENSMUSG00000105459, Slit2, Sepsecs, Pi4k2b, Zcchc4, Smim20, Rbpj, Cckar, Stim2, Pgm2, ENSMUSG00000093780, ENSMUSG00000100911, ENSMUSG00000105251, C030018K13Rik, Gm42565, ENSMUSG00000097640, ENSMUSG00000106205, Gm43627, Rfc1, Ugdh, Pds5a, N4bp2,
ENSMUSG00000106978, Uchl1, Uchl1os, Gm43282, Tmem33, Gm40314, Slc30a9, Guf1, ENSMUSG00000107291, Gabrg1, Gabra4, Gabrb1, ENSMUSG00000105489, Commd8, ENSMUSG00000052154, Ociad2, Dcun1d4, Snora26, Dancr, Gm43416, Scfd2, Fip1l1, Pdgfra, Gm42803, Kit,
Clock, Gm7467, Cep135, Cracd, ENSMUSG00000103529, Aasdh, Srp72, Hopx, Adgrl3, Cenpc1, ENSMUSG00000106282, Ythdc1, Csn1s2b, Dck, Adamts3, Cox18, Ankrd17, Alb, Rassf6, Ereg, Gm19610, Naaa, Gm23031, Sdad1, Sowahb,
2010109A12Rik, Ccni, Cnot6l, Fras1, Gm43144, Bmp2k, Gm9484, Cfap299, Gm11111, Gm35394, Gm17092, Hnrnpd, 5430416N02Rik, ENSMUSG00000098711, ENSMUSG00000098793, Gm42690, Lin54, Gpat3, Nkx6-1, ENSMUSG00000104684, Ptpn13, Hsd17b11, Nudt9, Gm43545, Gm43333,
ENSMUSG00000097877, Spp1, Gm42793, Gbp11, Lrrc8c, Gm43423, Glmn, Rpap2, Dipk1a, Mtf2, Dr1, Pigg, Gm43081, Gm42518, Pcgf3, Idua, Fgfrl1, Zfp1007, Gm15446, Gm35315, Chfr, Pgam5, Pole, Pxmp2, Ddx51,
Noc4l, Ep400, Gm15559, Pitpnb, ENSMUSG00000099219, Gm27680, Gm43119, C130026L21Rik, Gm42488, Tpst2, Sez6l, Gm22740, 2900026A02Rik, Sgsm1, Aym1, Cmklr1, Ficd, Coro1c, Kctd10, Ube3b, Mmab, Mvk, Fam222a, Ankrd13a, 4930515G01Rik,
Gm57857, 2210016L21Rik, ENSMUSG00000086054, Sppl3, Acads, Rnf10, Coq5, Dynll1, ENSMUSG00000086368, Triap1, Gatc, ENSMUSG00000086849, Rplp0, Gcn1, Ccdc60, Gm13838, Hspb8, Gm42853, Srrm4, Suds3, Taok3, Pebp1, Vsig10, ENSMUSG00000072688, Rfc5,
ENSMUSG00000086075, Ksr2, ENSMUSG00000098072, Fbxo21, ENSMUSG00000088085, Fbxw8, Spring1, Rnft2, Med13l, Gm43782, ENSMUSG00000086847, ENSMUSG00000080412, Slc8b1, Ddx54, Rita1, Rph3a, Trafd1, Gm42020, Naa25, Tmem116, Mapkapk5, Adam1a, Gm42878, Aldh2, Gm42879,
Acad10, Brap, Atxn2, Sh2b3, ENSMUSG00000104872, Pheta1, ENSMUSG00000104719, ENSMUSG00000105795, Fam216a, Gpn3, Atp2a2, Ift81, P2rx4, Rnf34, Tmem120b, Rhof, 4932422M17Rik, Psmd9, Bcl7a, ENSMUSG00000087336, Mlxip, Gm43813, Gm15751, Diablo, Gm42651,
Denr, Hip1r, Arl6ip4, Sbno1, ENSMUSG00000099144, Gm37415, Rilpl2, Tmed2, Gm43752, Aacs, Slc15a4, Gm43474, Glt1d1, Stx2, Adgrd1, Mmp17, ENSMUSG00000086916, Psph, Chchd2, Chchd2l2, Vkorc1l1, Asl, Crcp, Tmem248, Gm6598,
Sbds, Tyw1, Gm43483, 4930563F08Rik, Gtf2ird2, Rfc2, Gm43372, Stx1a, Nsun5, Rhbdd2, Tmem120a, Styxl1, Mdh2, Orai2, Prkrip1, ENSMUSG00000092402, Cldn15, Plod3, Znhit1, Vgf, Trim56, Ufsp1, Trip6, Slc12a9, Pop7,
9130604C24Rik, Epo, Agfg2, Nyap1, Ppp1r35, Mepce, Zscan21, Lamtor4, Trappc14, 6330418K02Rik, Fam20c, Dnaaf5, ENSMUSG00000086873, Sun1, Get4, Cox19, Mir339, Gpr146, Gper1, Micall2, Ints1, Mafk, Gm43195, Mad1l1, Eif3b,
Chst12, Ttyh3, Iqce, Foxk1, Ap5z1, Wipi2, Tnrc18, Fbxl18, Actb, Rnf216, Zfp12, Daglb, Usp42, ENSMUSG00000097287, Eif2ak1, ENSMUSG00000091351, Lmtk2, Tecpr1, Gm43267, Bri3, Nptx2, Ptcd1, Cpsf4, Atp5mf, Zkscan14,
Zkscan5, Zfp655, Gpr12, Usp12, ENSMUSG00000104845, Rasl11a, Mtif3, Plut, Flt1, Ubl3, Katnal1, Gm42787, Gm15997, ENSMUSG00000106674, Brca2, Gm42531, N4bp2l1, N4bp2l2, Pds5b, ENSMUSG00000106692, Gm42642, Hepacam2, Casd1, Sgce, Pon3,
Pon2, Dlx6os2, Mios, Rpa3, Gm45062, Ica1, Coxfa4, Phf14, Smim30, 1110019D14Rik, Tes, Gm15473, Met, ENSMUSG00000098525, ENSMUSG00000098567, ENSMUSG00000098874, Cttnbp2, Lsm8, ENSMUSG00000106874, Kcnd2, Ing3, Cped1, Fam3c, Aass, C130093G08Rik,
Cadps2, Ndufa5, Asb15, Gm24443, Gpr37, Pot1a, Hilpda, Atp6v1f, Tnpo3, Smo, Ahcyl2, Strip2, Smkr-ps, Mir96, Mir183, Zc3hc1, ENSMUSG00000086854, ENSMUSG00000086542, ENSMUSG00000099073, Mest, Copg2, ENSMUSG00000085321, Gm43800, Podxl, Gm1401,
Lrguk, Akr1b8, Gm14547, Agbl3, Tmem140, Cnot4, Nup205, Mtpn, Creb3l2, Trim24, Ubn2, Fmc1, Clec2l, Kdm7a, Gm49041, Mkrn1, Gm10244, 8030453O22Rik, Adck2, 1810009J06Rik, Gm37878, ENSMUSG00000102622, Gm49885, Gm37301, Ephb6,
Trpv6, Gstk1, Tmem139, Casp2, Zyx, Gm44284, Tcaf2, Tcaf1, Arhgef5, Cntnap2, Zfp398, Zfp956, Zfp467, Lrrc61, Gimap9, Igf2bp3, Tra2a, Pals2, Spmip4, Gm8039, Hnrnpa2b1, Cbx3, Snx10, Hoxa1, Hotairm1,
ENSMUSG00000098537, ENSMUSG00000098536, ENSMUSG00000098749, ENSMUSG00000099068, Hoxa2, 5730596B20Rik, Gm29430, Hoxa4, Hoxa3, Gm28308, Hottip, ENSMUSG00000099173, ENSMUSG00000099229, ENSMUSG00000098538, Tax1bp1, Gm43966, Tril, Prr15, Wipf3, Scrn1, Znrf2, Nod1, 6430584L05Rik, Pde1c, Kbtbd2,
ENSMUSG00000108080, Vmn1r4, Pyurf, Vopp1, Gprin3, Ccser1, ENSMUSG00000097924, Prdm5, ENSMUSG00000085689, Mad2l1, Igkv12-40, Igkv6-32, Igkv6-17, Thnsl2, Krcc1, ENSMUSG00000108371, Atoh8, 0610030E20Rik, Tmem150a, Ggcx, Retsat, Elmod3, Kcmf1, Tmsb10, Ctnna2,
Reg3b, Gcfc2, Pole4, Loxl3, Dok1, Wbp1, Ino80b, Mthfd2, ENSMUSG00000088031, Tex261, Dysf, Spr, Rab11fip5, Nat8f4, Nat8b-ps, Add2, Tgfa, Timcc, Tia1, Mxd1, Aak1, 2610306M01Rik, Nfu1, Gfpt1, Gkn3,
Rab43, Isy1, Hmces, Gm26636, ENSMUSG00000108227, Rab7, Rpn1, Gm44170, Mgll, Abtb1, Gm15612, Gm44207, Zxdc, Nup210, ENSMUSG00000108574, Ccdc174, Gm44712, Fgd5, Nr2c2, Adamts9, Slc25a26, Gm44100, Kbtbd8, ENSMUSG00000085413, Uba3,
Frmd4b, Gm32308, Gm20696, Eif4e3, Prok2, Gm26748, Rybp, Gm44169, Chl1, Cntn4, Crbn, Setmar, Rpl36-ps12, Arl8b, Oxtr, Rad18, Srgap3, Gm44081, ENSMUSG00000094189, Ogg1, Gm15492, Camk1, Tada3, Arpc4, Creld1,
Prrt3, Vhl, Irak2, Gm44167, Atp2b2, Slc6a1, Mkrn2, Rpl32, Snora7a, Efcab12, Marchf8, Gm44957, Gm23527, Zfp422, Gm44154, Cxcl12, Zfp637, Zfp239, Bms1, Ankrd26, Adipor2, Wnt5b, Fbxl14, Erc1, Ccdc77,
Il17ra, Hdhd5, Atp6v1e1, Bcl2l13, Bid, Mical3, M6pr, Apobec1, Dppa3, Gm5112, Pex5, C1ra, Lpcat3, Mir200c, Mir141, Gm15884, Gm29008, Grcc10, Rnu7, Atn1, Gm45234, Ptms, Mlf2, Cops7a, ENSMUSG00000065765,
Lpar5, Nop2, Gapdh, Tapbpl, Ltbr, Tnfrsf1a, Cd9, ENSMUSG00000101162, Ntf3, 9330179D12Rik, Ccnd2, Cracr2a, Gm42738, Prmt8, ENSMUSG00000085813, Tspan9, Gm44190, Fkbp4, Gm10069, ENSMUSG00000107946, Clec2d, Tmem52b, Ybx3, Etv6, Gm17088,
Crebl2, Cdkn1b, Ddx47, Gprc5a, Wbp11, BC049715, Eps8, Strap, Lmo3, Slco1c1, Pyroxd1, Recql, Golt1b, Ldhb, Cmas, Gm7457, Etfrf1, Dnai7, Kras, Gm15706, Lmntd1, Rassf8, ENSMUSG00000085658, Bhlhe41, Gm44086,
Fgfr1op2, Ints13, Stk38l, Bmal2, Klhl42, Ergic2, 4732416N19Rik, Ipo8, 2610017A05Rik, Gm43913, Etfbkmt, Amn1, Resf1, Tfpt, Prpf31, Tmc4, 9430041J12Rik, Cdc42ep5, Rdh13, Tnnt1, Dnaaf3, Kmt5c, Rpl28, Isoc2b, Isoc2a,
Zfp579, Zfp865, Zfp784, Zfp580, U2af2, Gm45133, Epn1, Zfp444, Zfp667, Gm20715, Gm44585, Gm44586, Zfp418, Zfp772, Zscan18, Zfp329, Zfp110, Rps5, Zbtb45, Chmp2a, Ube2m, Lig1, Zswim9, Selenow, Nop53,
ENSMUSG00000093249, Bicra, Kptn, Inafm1, Ccdc9, Sae1, Zc3h4, Gm45509, Gm45510, Ap2s1, Prkd2, ENSMUSG00000108807, Gm44566, Mill2, Ccdc61, Mypop, Dmpk, Fbxo46, Qpctl, Snrpd2, Gipr, Eml2, Vasp, ENSMUSG00000097266, ENSMUSG00000108854,
Ercc1, Ppp1r13l, Ercc2, Klc3, A930016O22Rik, Trappc6a, Bloc1s3, Ppp1r37, Zfp296, Relb, Nectin2, Pvr, ENSMUSG00000090075, Gm44651, Zfp180, Zfp114, Irgq, Gm53033, Ethe1, Zfp575, Zfp574, Dedd2, B3gnt8, ENSMUSG00000108415, Egln2,
Rab4b, Coq8b, Ltbp4, Prx, ENSMUSG00000087371, Map3k10, Zfp60, Fbl, ENSMUSG00000109015, Eid2, Eid2b, Timm50, Rps16, ENSMUSG00000077711, Plekhg2, Paf1, Med29, Fbxo17, Mrps12, Sars2, Gm26604, Fam98c, ENSMUSG00000099098, Psmd8, Kcnk6,
2200002D01Rik, Ppp1r14a, Zfp30, Zfp383, Zfp82, Gm26920, Zfp566, Zfp260, Zfp146, Gm5113, Capns1, Gm26810, Nfkbid, Aplp1, Arhgap33, Hspb6, Proser3, Mir9769, Psenen, U2af1l4, Gm49396, Zbtb32, Upk1a, Haus5, Gm21982,
Gm29439, Hamp2, Fxyd1, Lgi4, ENSMUSG00000104113, ENSMUSG00000108737, Lsm14a, ENSMUSG00000086184, ENSMUSG00000108732, Kctd15, Gm12781, Gm45091, Rhpn2, Ankrd27, Rgs9bp, ENSMUSG00000089273, Uri1, Gm30684, Ccne1, 1600014C10Rik, Plekhf1, Gm44573, Gm33989, A230077H06Rik, AW146154,
Gm20449, 2610021A01Rik, Zfp976, Zfp975, Etfb, Etfbl, Gm44816, Iglon5, Zfp719, Klk1b2-ps, Klk1b3, ENSMUSG00000062073, Shank1, Emc10, Garin5a, Mybpc2, Nr1h2, Atf5, ENSMUSG00000074141, Nup62, Med25, Fuz, Gm15545, Prmt1, Bcl2l12,
Gm45713, Flt3l, Pih1d1, Aldh16a1, Ppfia3, Mtag2, Gm45619, Lin7b, Snrnp70, Kcna7, Nucb1, Plekha4, 0610005C13Rik, Mamstr, ENSMUSG00000110357, Fut2, Lmtk3, Grwd1, ENSMUSG00000110020, Abcc6, Sergef, Saal1, Gtf2h1, Hps5, Ldha,
Spty2d1, Gm32031, Tmem86a, Gm45474, Zdhhc13, E2f8, ENSMUSG00000109203, Gm37613, Fancf, Tubgcp5, Cyfip1, Nipa2, ENSMUSG00000087178, Herc2, Gm34121, Ube3a, Mir344g, A330076H08Rik, Mir344f, Gm27252, Mtmr10, Gm45212, Fan1, Mphosph10, Mcee,
1810049I09Rik, Tm2d3, Pcsk6, ENSMUSG00000087834, Gm44668, Gm23233, Ttc23, 4833412C05Rik, Arrdc4, ENSMUSG00000108821, Gm44946, Gm28746, A730056A06Rik, Chaserr, Gm44734, Gm44737, Gm45004, Slco3a1, ENSMUSG00000069196, Gm44835, AU020206, Mrps11, Mrpl46, Det1, ENSMUSG00000108791,
Mfge8, Abhd2, ENSMUSG00000108387, Mir9-3, Gm45169, Ticrr, Gm44974, Anpep, Arpin, Zfp710, Gm44951, Gm45203, Fes, Iqgap1, Wdr73, Zfp592, Gm44899, Gm44967, Rps17, ENSMUSG00000109383, Mex3b, Gm10610, Gm39043, Mesd, Gm49493,
Abhd17c, ENSMUSG00000097016, Fah, Zfand6, 2610206C17Rik, Ctsc, Tmem135, Gm44995, Me3, ENSMUSG00000092071, Eed, E230029C05Rik, Ccdc83, Crebzf, Tmem126a, Gm44907, Ccdc90b, Ddias, Gm26862, Gm44947, Nars2, C230038L03Rik, Gab2, Usp35, Kctd21,
Ndufc2, Ints4, Rsf1, Acer3, Uvrag, Gm45185, Gm45012, Map6, Gm26705, Klhl35, Rps3, Snord15a, Arrb1, Pold3, Dnajb13, Coa4, Gm44648, Fam168a, Arhgef17, ENSMUSG00000109171, Stard10, ENSMUSG00000110195, Lamtor1, Tomt, Nup98,
Rhog, Rrm1, Trim68, Cckbr, Smpd1, Apbb1, Rrp8, Ilk, Taf10, Tpp1, Syt9, Eif3f, Tub, ENSMUSG00000109107, Rpl27a, Snora3, Akip1, BC051019, Tmem9b, 4930431P19Rik, Nrip3, Tmem41b, Zfp143, ENSMUSG00000073867, Wee1,
Lyve1, Usp47, Dkk3, Mical2, Rassf10, Bmal1, Copb1, Rps13, Pik3c2a, ENSMUSG00000108461, Xylt1, Rps15a, Gm25683, Smg1, 4930583K01Rik, Coq7, Tmc7, Ccp110, Knop1, Iqck, Gprc5b, Gpr139, Acsm5, Rexo5, Eri2,
Ldaf1, ENSMUSG00000109445, Abca14, E130201H02Rik, Mosmo, ENSMUSG00000097343, Slc68a2, Cdr2, ENSMUSG00000053358, Scnn1g, Cog7, Gm44987, Plk1, ENSMUSG00000086942, ENSMUSG00000108452, Gm45847, Gm45846, Tnrc6a, Nsmce1, Rabep2, Atxn2l, Eif3c, Gm25579, Sgf29, 2510046G10Rik,
Bola2, Slx1b, Coro1a, Mapk3, Ppp4c, Tlcd3b, Gm57854, Maz, ENSMUSG00000088660, ENSMUSG00000106521, Qprt, Mylpf, Tbc1d10b, Sephs2, Gm44729, Zfp768, Zfp689, B130055M24Rik, Srcap, 1700008J07Rik, Phkg2, Gm28198, Zfp629, Bcl7c, Mir762,
Prss53, Pycard, Gm45205, Armc5, Zfp696, Tgfb1i1, Mcmbp, Sec23ip, Gm44672, Htra1, Acadsb, Ikzf5, Hmx2, Oat, Lhpp, Gm15582, Fam53b, Eef1akmt2, Abraxas2, Fgfr2, Edrf1, D7Ertd443e, Dock1, ENSMUSG00000109598, Mki67,
Mgmt, Gm45278, 9430038I01Rik, Glrx3, Tcerg1l, Bnip3, Pwwp2b, Echs1, Paox, Mtg1, Zfp941, Pgghg, Ifitm2, Gm45717, Ifitm3, Pkp3, Sigirr, Hras, Lrrc56, Rassf7, Cend1, Pnpla2, Tspan4, Polr2l, Chid1,
Tollip, Dusp8, Krtap5-21, Krtap5-20, ENSMUSG00000109936, Cd81, R74862, Kcnq1ot1, ENSMUSG00000101360, Phlda2, Nap1l4, Cars1, ENSMUSG00000086828, Tnfrsf22, Osbpl5, Shank2, Cttn, Gm14376, Fcor, Gm39121, Trappc5, Gm45231, ENSMUSG00000086805, Map2k7, Gm49320,
ENSMUSG00000087876, Zfp958, ENSMUSG00000109056, Gm45076, Efnb2, ENSMUSG00000040467, Mir7654, Gm32540, 3930402G23Rik, Gm45042, Cars2, Ing1, Spaca7b, ENSMUSG00000092656, Sox1, Tubgcp3, 4931415C17Rik, Adprhl1, ENSMUSG00000107742, Cdc16, Upf3a, Champ1, Coprs, Tdrp, Erich1,
ENSMUSG00000074461, Cln8, Angpt2, Gm10060, Gm21769, 6820431F20Rik, 2610005L07Rik, Nek5, Nek3, Plat, Ap3m2, ENSMUSG00000054822, Gins4, ENSMUSG00000109237, Tacc1, Letm2, ENSMUSG00000043794, Nsd3, ENSMUSG00000084543, Hgsnat, Rnf170, Hook3, Gm45692, Gm45251, ENSMUSG00000109603,
Erlin2, Plpbp, ENSMUSG00000091154, Brf2, Rab11fip1, Eif4ebp1, Chrnb3, ENSMUSG00000110322, Pofut3, LOC139432820, Purg, Gsr, Gtf2e2, ENSMUSG00000049476, Rbpms, Gm45817, Leprotl1, Saraf, Mfhas1, Gm16793, Cldn23, Lonrf1, Fgf20, Micu3, Mir7666,
Slc7a2, Pdgfrl, B430010I23Rik, ENSMUSG00000085672, Frg1, Cyp4v3, Fam149a, Ccdc110, Ufsp2, Cfap96, Cenpu, E030037K01Rik, Gm45577, Wdr17, Glra3, Fbxo8, Cep44, Hdnr, Hmgb2, Gm45358, ENSMUSG00000110289, Mfap3l, ENSMUSG00000109930, Hpf1, Sh3rf1,
Cbr4, Spock3, Tll1, Tmem192, Gm45242, Tma16, Gm32568, Ints10, Sugp1, Mau2, Nr2c2ap, Slc25a42, Uba52, Ssbp4, Lsm4, Pde4c, Rab3a, Arrdc2, ENSMUSG00000020887, Ccdc124, Rpl18a, Nr2f6, Babam1, Ushbp1, Dda1,
Ano8, Mvb12a, Tmem221, B3gnt3, ENSMUSG00000110569, Zfp882, Zfp617, Zfp961, Tpm4, Rab8a, Gm16091, Ap1m1, Calr3, 1700030K09Rik, Slc35e1, ENSMUSG00000097000, Med26, Hmgxb4, Tom1, Gm45822, Mcm5, Nr3c2, Zfp827, Otud4, Inpp4b,
Noazfp, Rnf150, Tbc1d9, ENSMUSG00000074228, Scoc, Ndufb7, Ddx39a, Adgre5, Adgrl1, Palm3, Gm26887, Mri1, Yju2b, Ier2, G430095P16Rik, Gadd45gip1, Syce2, Klf1, ENSMUSG00000003812, Best2, Get3, Dhps, Wdr83, Wdr83os, ENSMUSG00000074178,
ENSMUSG00000098534, Brd7, Aktip, ENSMUSG00000110304, ENSMUSG00000110274, Crnde, Ces1d, Amfr, Mt3, Slc12a3, Nlrc5, ENSMUSG00000097194, Cpne2, Arl2bp, Ciapin1, Coq9, Dok4, Katnb1, Gm31036, Cngb1, Spmip8, Csnk2a2, Gins3, Setd6, Cnot1,
4930513N10Rik, Gm45887, Tk2, Gm45711, Cmtm1, Nae1, Ca7, Cbfb, Hsf4, Matcap1, ENSMUSG00000110611, E2f4, Elmo3, Fhod1, Ctcf, Agrp, Gm5914, Pard6a, Acd, Enkd1, 4933405L10Rik, Thap11, Edc4, Pskh1, Dus2,
Ddx28, Slc7a6os, Prmt7, Zfp90, Sntb2, Pdf, Cog8, Nip7, Terf2, Mir7075, Cyb5b, Psmd7, ENSMUSG00000109868, Ist1, Zfp612, Hydin, ENSMUSG00000097409, St3gal2, Exosc6, ENSMUSG00000084808, Rfwd3, Mlkl, Wdr59, Zfp1, Cfdp1,
Tmem231, Adat1, Kars1, Terf2ip, Adamts18, Nudt7, Gm16118, Cmc2, Cenpn, Atmin, 1700030J22Rik, Gan, Sdr42e1, Mphosph6, ENSMUSG00000074065, Mbtps1, Dnaaf1, Hsdl1, Taf1c, ENSMUSG00000110453, Gm26537, Irf8, Gm28324, Mthfsd, ENSMUSG00000097783,
1700018B08Rik, Gm27045, Zcchc14, Gm27030, Slc7a5, ENSMUSG00000074052, Gm37497, Zc3h18, Snai3, ENSMUSG00000110523, Gm45894, Rpl13, ENSMUSG00000064450, Gm4316, Tcf25, Gm38092, Afg3l1, Drc4, Ccsap, Nup133, Gm45890, Abcb10, 2310022B05Rik, Gm45856, Trim67,
Egln1, Sipa1l2, Map3k21, Coa6, Tarbp1, Gm26759, ENSMUSG00000110498, Gm31718, Tomm20, Nrp1, Mir1903, Gm32856, Gm10717, Gucy1a2, ENSMUSG00000094086, Gria4, Birc2, Yap1, Gm45494, Pgr, Jrkl, Cep57, Fam76b, Gm47559, Amotl1,
Fut4, 1700012B09Rik, Gm47154, Panx1, Vstm5, ENSMUSG00000077614, Mir7650, Cep295, Fat3, Zfp560, ENSMUSG00000110910, Fbxl12os, Gm48069, Pin1, Eif3g, Dnmt1, Mrpl4, Icam4, Raver1, ENSMUSG00000086016, ENSMUSG00000111497, Tyk2, Cdkn2d, Ap1m2, Ldlr,
ENSMUSG00000097155, Spc24, Rgl3, Zfp653, Gm16845, Gm49318, Ecsit, Elof1, ENSMUSG00000111856, Pigyl, Zfp599, Gm39307, Zfp810, Anln, Rp9, B3gat1, Glb1l2, Acad8, Thyn1, Jam3, Snx19, ENSMUSG00000111109, Zbtb44, ENSMUSG00000111673, Ets1,
ENSMUSG00000053889, Dcps, Srpra, Foxred1, Ddx25, Pus3, Hyls1, Pate2, Ei24, Pknox2, Tmem218, Slc37a2, Gm48081, Ccdc15, Robo3, Vsig2, Siae, Spa17, Vwa5a, AW551984, Zfp202, ENSMUSG00000064791, ENSMUSG00000111462, Sc5d, Tbcel,
Arhgef12, C1qtnf5, Mcam, ENSMUSG00000097617, Nlrx1, Hinfp, C2cd2l, H2ax, ENSMUSG00000105072, Gm48853, Hmbs, Vps11, ENSMUSG00000060467, Rps25, Trappc4, Cenatac, Gm47204, Gm47205, Phldb1, Gm47239, Tmem25, Gm48702, Kmt2a, ENSMUSG00000110773, Atp5mg,
ENSMUSG00000111082, Il10ra, Cep164, Bace1, Pafah1b2, Zpr1, Cadm1, Rexo2, Gm5617, Rbm7, Ankk1, Pts, Gm47077, Bco2, Il18, Sdhd, Timm8b, Pih1d2, Nkapd1, Sik2, 2010007H06Rik, Pou2af3, Rdx, ENSMUSG00000099213, Zc3h12c,
Btf3-ps15, Elmod1, Dmxl2, Idh3a, Dnaja4, Skic8, Chrnb4, Gm47887, Ube2q2, Fbxo22, Pstpip1, Tspan3, Hmg20a, Peak1, Gm47175, Commd4, Ppcdc, Scamp5, Cox5a, Fam219b, ENSMUSG00000097445, Mpi, Scamp2, Clk3, Ubl7,
Sema7a, 4930461G14Rik, Nptn, Adpgk, Arih1, Hexa, Celf6, Gm20275, ENSMUSG00000052143, ENSMUSG00000111169, B930092H01Rik, Rplp1, Kif23, Glce, Mir5133, Fem1b, Calml4, Gm48193, Aagab, Iqch, Lctl, Rpl4, Zwilch, Snapc5, ENSMUSG00000093239,
Tipin, Megf11, Rab11a, Dennd4a, Slc24a1, Ints14, Hacd3, Dpp8, Spg21, Pif1, Zfp609, Pclaf, Dapk2, Herc1, Usp3, Rab8b, Lactb, Mir190a, Gm47110, C2cd4a, Gm28195, Rora, Anxa2, B230323A14Rik, Bnip2,
Gm28731, Gtf2a2, Gm10642, Polr2m, Myzap, Gm38111, Tcf12, Tex9, ENSMUSG00000096559, Pigb, Pigbos1, Rab27a, Myo5a, Myo5c, Gnb5, Mapk6, 4933433G15Rik, Tmod3, Tmod2, Lysmd2, Hmgcll1, Gm26903, Sack1b, ENSMUSG00000098370, Gm47795,
Gclc, Fbxo9, Mto1, Gm17324, Eef1a1, Col12a1, Cox7a2, Cdc50a, 4930429F24Rik, Senp6, Myo6, Irak1bp1, Phip, Hmgn3, Gm29054, Lca5, Gm28552, Ttk, Tent5a, Ube3d, Rwdd2a, Pgm3, Gm37941, Cyb5r4, Gm37374,
Nt5e, Syncrip, ENSMUSG00000095772, 9330159M07Rik, Gm26611, Morf4l1, Tbc1d2b, Zic4, Gm37477, ENSMUSG00000100341, ENSMUSG00000109896, Plscr1, Plscr2, Plscr4, Plod2, B430319G15Rik, Gm16262, Chst2, Pls1, Gk5, ENSMUSG00000056418, Rnf7, Rasa2, Pxylp1, ENSMUSG00000085541,
Spsb4, Nmnat3, Copb2, ENSMUSG00000051074, Faim, Cep70, Gm38327, Nck1, Slc35g2, Msl2, Ppp2r3a, ENSMUSG00000057710, Ky, Slco2a1, Rab6b, Srprb, Topbp1, Mrpl3, Nudt16, Aste1, Nek11, Atp2c1, Pik3r4, Wdr82, Poc1a,
Rpl29, Abhd14b, Abhd14a, Parp3, Rrp9, Rad54l2, Rbm15b, Dock3, ENSMUSG00000092963, Cish, Gm17040, Hemk1, Rassf1, Hyal3, Naa80, ENSMUSG00000102324, Mst1r, Uba7, Inka1, Gmppb, Mst1, Klhdc8b, Ccdc71, Lamb2, Qars1,
Qrich1, Impdh2, P4htm, Arih2, Prkar2a, Ip6k2, Pfkfb4, Gm38004, ENSMUSG00000025646, Plxnb1, Gm42775, Ptpn23, Kif9, Klhl18, Nradd, Nbeal2, Lrrfip2, Mlh1, Epm2aip1, Mir128-2, Pdcd6ip, Clasp2, Ubp1, 4930520O04Rik, Cnot10,
Cmtm7, Tgfbr2, Gm17396, Cmc1, Gm17399, Golga4, Plcd1, Acaa1a, Xylb, Acvr2b, Scn11a, Wdr48, Gm2449, ENSMUSG00000111792, Slc25a38, Myrip, Eif1b, D830035M03Rik, Entpd3, ENSMUSG00000111533, ENSMUSG00000110730, Gm47070, Ctnnb1, Gm17157, Klhl40,
Gm47108, Ccdc13, Snrk, Ano10, Abhd5, Gm35549, Zfp445, 1110059G10Rik, Kif15, Exosc7, Zdhhc3, Gm47159, Cdcp1, Limd1, Sacm1l, Slc6a20b, Ccr9, Slc6a20a, Gm17200, Lztfl1, 2010315B03Rik, Ppp2r3d, Usp27x, Gm14379, Flicr,
Ppp1r3f, Syp, Magix, Gpkow, Praf2, Tfe3, Hdac6, Suv39h1, Gm6787, Rbm3, Rbm3os, Ebp, Porcn, Slc38a5, Dynlt3, Tspan7, Atp6ap2, 1810030O07Rik, Med14, Gm14634, Ddx3x, Cask, Gm14636, Slc9a7, Jade3,
Uba1, Araf, Uxt, A230072C01Rik, Wdr44, Gm25624, Lonrf3, Akap17b, Slc25a5, Steep1, Ube2a, Septin6, Rpl39, Ndufa1, Rnf113a1, ENSMUSG00000080942, Cul4b, C1galt1c1, Gria3, Xiap, Xpnpep2, Utp14a, Bcorl1, Rbmx2, Enox2,
Firre, Gpc4, ENSMUSG00000087365, Rtl8b, Mmgt1, Rbmx, Atp11c, Slitrk2, Eola1, Mtm1, Mtmr1, Prrg3, Haus7, Slc6a8, Bcap31, Abcd1, Idh3g, Ssr4, Hcfc1, Irak1, Mir718, Mir5132, Rpl10, Tafazzin, Dnase1l1,
Gdi1, Plxna3, Lage3, Dkc1, Rab39b, Gm25421, Tbl1x, Prrg1, Pola1, Eif2s3x, Maged1, Gm14807, Zc4h2, Eda2r, ENSMUSG00000073051, Eda, Igbp1, ENSMUSG00000085314, Gm14902, Dlg3, Med12, Ercc6l, Ftx, Abcb7, 5530601H04Rik,
Pbdc1, Magee1, Atrx, Taf9b, Chmp1b2, Tent5d, Brwd3, 2810403D21Rik, Pabpc5, Cldn34c1, Diaph2, Sytl4, Trmt2b, Cenpi, Rpl36a, ENSMUSG00000102207, Armcx3, Mir7093, Armcx2, Gprasp1, Armcx5, ENSMUSG00000084216, Morf4l2, Zcchc18, Rnf128,
Ripply1, Morc4, Rbm41, Prps1, Mid2, Psmd10, Atg4a, Kcne5, Tmem164, Amot, Vcf2, Apex2, Maged2, Fgd1, Tsr2, Huwe1, Ribc1, Smc1a, Usp51, Mageh1, 9530051G07Rik, Rragb, Klf8, Spin2c, Gm4997,
Acot9, Prdx4, Mbtps2, Gm5764, Rps6ka3, Bclaf3, Sh3kbp1, Rai2, Nhs, Rbbp7, Txlng, Syap1, Ctps2, Zrsr2, Ca5b, Siah1b, Pir, Gpm6b, Tmsb4x, Hccs, Gm15246, G530011O06Rik, Eif2s3y

Transcription factor: Ptf1a (pancreas specific transcription factor, 1a)
